ZNF160 (zinc finger protein 160)
Homo sapiens, ChEA3 tissue library, circulatory

Content: genes co-expressed with the factor in samples of this tissue

Co-expressed genes (300):
MLH3, SNX13, CEP350, ZNF615, ZNF638, UBR2, CPLANE1, SPG11, PHF3, BLTP1, RUFY3, ZNF470, ZNF417, DMXL1, RP11-274B21.1, ERCC6L2, SBF2, FBXL4, SHPRH, MYO9A, KMT2C, ZNF44, HELZ, ZDHHC17, USP34,
CHD9, BRWD1, ZNF292, AC024560.3, XRN1, SETX, TOGARAM1, PDXDC2P, TASOR, ZNF776, TRPM7, CRYBG3, FER, ZNF441, ZNF808, TCP11L2, ZNF233, CCDC144BP, BTAF1, CAPS2, ZNF283, ZNF197, NBEAL1, PTAR1, MKLN1,
MON2, PRDM5, TTBK2, PPP1R12A, ZNF141, SPEF2, KIAA2012, PEX1, NPHP3, POLR1HASP, ZNF549, ATAD2B, KDM4C, TAOK1, BCLAF3, ALMS1, TBCK, PCCA, DOP1A, SLC60A2, USP33, EFCAB13, GPATCH2L, CLK4, NCOA2,
ZNF264, POLK, KANSL1L, SH3YL1, VPS13C, KIAA0825, ZNF347, LYST, LRIG2, OXR1, RALGAPA1, VPS8, MTO1, ELF2, MED13, MED13L, FBXL3, ZMYM2, ZMYM6, KIDINS220, DMTF1, JAK2, ZBTB44, USP37, RLF,
ERVW-1, ZNF75D, SAMD8, PIKFYVE, SMG1P1, JMY, TIGD1, ZNF148, MBD5, DST, DELEC1, ZNF37A, ERBIN, ZNF225, WHAMMP3, ARID2, DENND4C, VPS13B, ZNF555, SLC2A5, ZNF510, PCNX1, ZBTB37, SMAD2, HMBOX1,
FNTA, AGO3, TET2, ZNF445, ZDBF2, KIF27, USP45, CCDC66, HIPK3, ZNF782, BAZ2B, FAM135A, ZC3H6, ZNF529, WDR7, AKAP9, ZFP14, MARK3, DZIP3, OGA, RBAK, ADGB, ZNF548, AP3B2, ZNF546,
ZNF429, SMAD4, ZNF280D, ZNF514, CNTLN, NUFIP2, ANGEL2, BRAF, ZNF667, GOLGA2P5, RDH16, PPIP5K2, REV3L, ZNF471, LNPEP, VPS54, KCNT2, NF1, ZNF621, PTPN4, KCTD18, PDZD9, SPAG9, B4GALNT2, PTGR2,
VNN3P, ZBTB41, UBN2, FAM151B, SMG1P3, CECR7, AC003989.3, SMG1, VPS13D, UBR3, CTD-2245F17.3, BIRC6, UBR5, TRIM23, PPM1A, ASH1L, STK3, ZNF670-ZNF695, RELCH, RNF217, MYSM1, ZNF788P, UBE3A, ANKRD26, TBL1XR1,
STK33, CCDC148, APPL1, GOLGB1, CLASP2, MAGI2, ZNF780A, CYB5R4, ZNF587B, AC008072.1, RAPGEF6, CREBZF, ZNF605, PTEN, NFX1, AKR1B15, CHP2, ZC3H11A, RP11-453N18.1, TBC1D32, SYNE1, IGFL4, TUT4, DYRK1A, CFAP69,
NOTCH2NLA, CTD-2554C21.2, ZNF619, DYRK2, ZNF91, ZNF814, PJA2, TRAPPC3L, ZFP30, RP11-9J18.1, CCDC122, FBXO25, ZNF780B, PIK3CA, PHF20L1, PUS7L, CCDC125, DDHD1, ESYT2, CBLB, RP4-728D4.3, TTC34, FAM47E, CCDC171, CLHC1,
ZSCAN30, DICER1, OLA1P3, VCPIP1, USF3, ZNF791, CCDC30, ZNF460, ZNF528, ZNF83, C4BPB, RIF1, KDM7A, RP11-646I6.3, RP11-484L7.2, WHAMMP2, HELB, RP11-124L9.2, ZNF37BP, ANKRD36, GABPB2, ZNF439, PHIP, TET1, USP15,
ZFYVE16, NXNL2, ZNF451, LHFPL5, ZBED6, ALG11, UNC80, SLC13A4, ZNF644, UBR1, PCM1, TTC14, HLA-L, CREB1, THADA, VPS13A, RP11-632K20.7, N4BP2L2, TPH2, TEX9, MAK, IRAK1BP1, ACAP2, MINDY2, MIA3
